Organism: Gallus gallus
Source: miEAA, miRBase Chromosomes mature

microRNAs (2):
gga-miR-7478-3p, gga-miR-7478-5p

microRNA set: AADN04001058.1
